Organism: Rattus norvegicus
Source: Alliance of Genome Resources disease annotations
Evidence codes: IEA electronic annotation

Associated genes (1):
- Optn (optineurin): implicated via orthology, IEA based on OPTN (Hsa)

Disease: amyotrophic lateral sclerosis type 12
An amyotrophic lateral sclerosis that has material basis in mutation in the OPTN gene on chromosome 10.
Identifier: DOID:0060203
Synonyms: ALS12; amyotrophic lateral sclerosis 12; amyotrophic lateral sclerosis 12 with or without frontotemporal dementia
Parent terms: is a amyotrophic lateral sclerosis
